Organism: Homo sapiens
Source: Gene Ontology annotations
Aspect: biological process
Evidence codes: IBA biological aspect of ancestor; IDA direct assay; IEA electronic annotation; IGI genetic interaction; IMP mutant phenotype; ISS sequence or structural similarity; TAS traceable author statement

Genes annotated directly (30):
- ACVR1 (activin A receptor type 1): involved in, IMP PMID:9884026
- TNFAIP3 (TNF alpha induced protein 3): involved in, IEA
- SCG2 (secretogranin II): involved in, IDA (occurs in endothelial cell) PMID:14970115
- THBS1 (thrombospondin 1): involved in, TAS PMID:17879962
- RELA (RELA proto-oncogene, NF-kB subunit): involved in, IMP PMID:21310825
- MIR142 (microRNA 142): involved in, IGI with TGFB1 PMID:26572508
- PARK7 (Parkinsonism associated deglycase): involved in, IMP (has input FADD) PMID:21785459
- BIRC6 (baculoviral IAP repeat containing 6): involved in, IMP PMID:14765125
- HTT (huntingtin): involved in, IMP (has input PAK2) PMID:19240112
- LGALS3 (galectin 3): involved in, IDA PMID:22761016; IBA
- ZMYND11 (zinc finger MYND-type containing 11): involved in, IMP PMID:20732415
- GSTP1 (glutathione S-transferase pi 1): involved in, IDA PMID:16636664
- IGF1 (insulin like growth factor 1): involved in, IDA (occurs in vascular associated smooth muscle cell) PMID:16942485
- TCF7L2 (transcription factor 7 like 2): involved in, ISS (occurs in type B pancreatic cell)
- SIAH2 (siah E3 ubiquitin protein ligase 2): involved in, IMP PMID:21586138
- PSME3 (proteasome activator subunit 3): involved in, IDA PMID:18309296
- PHIP (PHIP subunit of CUL4-Ring ligase complex): acts upstream of or within, IDA PMID:17636024
- RIPK1 (receptor interacting serine/threonine kinase 1): involved in, IMP (has input TNFSF12) PMID:21525013; IEA
- BMP4 (bone morphogenetic protein 4): involved in, ISS (occurs in outflow tract); IEA
- ITGA6 (integrin subunit alpha 6): involved in, IMP PMID:21310825
- CFLAR (CASP8 and FADD like apoptosis regulator): involved in, IMP PMID:22266862; IDA (has input TNF) PMID:9208847; IEA
- AR (androgen receptor): acts upstream of, IDA PMID:21310825
- MIR199A1 (microRNA 199a-1): involved in, IDA (has input TGFB1) PMID:22821565
- TGFBR1 (transforming growth factor beta receptor 1): involved in, IMP PMID:18625725
- ITGAV (integrin subunit alpha V): involved in, IMP PMID:10708943
- PELI3 (pellino E3 ubiquitin protein ligase family member 3): acts upstream of or within, IMP PMID:24113711
- SRC (SRC proto-oncogene, non-receptor tyrosine kinase): involved in, IMP PMID:19767770; IBA
- SH3RF1 (SH3 domain containing ring finger 1): involved in, IMP PMID:21586138
- NOL3 (nucleolar protein 3): involved in, IDA PMID:9560245; IBA
- NRP1 (neuropilin 1): involved in, IEA

Further genes annotated to more specific terms (46):
MIR221 IL1A BRCA1 TNF MCL1 MAPK7 GATA1 GRINA GPX1 IL1B FGG SERPINE1 MAP2K5 FAIM2 TMBIM1 BMP5 HSPA1B PEA15 ICAM1 RNF34 HMOX1 SFRP2 BCL2L1 ARHGEF2 UNC5B
GSK3B FGA RFFL AKT1 TERT IFI6 DDX3X HSPA1A KLF4 GDNF FAIM SCRT2 PF4 FYN BCL2 MIR222 FGB SNAI2 CSF2 NRG1 NOS3

GO term: negative regulation of extrinsic apoptotic signaling pathway
Any process that stops, prevents or reduces the frequency, rate or extent of extrinsic apoptotic signaling pathway.
Identifier: GO:2001237
Synonyms: negative regulation of extrinsic apoptotic signalling pathway
Parent terms: is a negative regulation of apoptotic signaling pathway; is a regulation of extrinsic apoptotic signaling pathway
Regulates: negatively regulates extrinsic apoptotic signaling pathway
Child terms with annotated genes: negative regulation of extrinsic apoptotic signaling pathway via death domain receptors (28); negative regulation of death-inducing signaling complex assembly (1); negative regulation of extrinsic apoptotic signaling pathway in absence of ligand (23)
